Organism: Homo sapiens
Source: Gene Ontology annotations
Aspect: biological process
Evidence codes: HDA high-throughput direct assay; IDA direct assay; IEA electronic annotation; ISS sequence or structural similarity; TAS traceable author statement

Genes annotated directly (12):
- ARHGEF7 (Rho guanine nucleotide exchange factor 7): involved in, HDA PMID:21423176
- BAG4 (BAG cochaperone 4): involved in, IEA
- DDR2 (discoidin domain receptor tyrosine kinase 2): involved in, TAS PMID:16626936; ISS; IEA
- DMTN (dematin actin binding protein): involved in, ISS; IEA
- ITGB1 (integrin subunit beta 1): involved in, IDA (occurs in fibroblast of lung) PMID:26763945
- ITGB3 (integrin subunit beta 3): involved in, IEA
- MIR145 (microRNA 145): involved in, ISS (part of myofibroblast differentiation; results in movement of fibroblast of cardiac tissue)
- PAK1 (p21 (RAC1) activated kinase 1): involved in, IEA
- PRKCE (protein kinase C epsilon): involved in, ISS; IEA
- PTK2 (protein tyrosine kinase 2): involved in, IDA (occurs in fibroblast of lung) PMID:26763945
- TGFB1 (transforming growth factor beta 1): involved in, IDA PMID:18555217
- THBS1 (thrombospondin 1): involved in, IDA PMID:18555217

Further genes annotated to more specific terms (2):
- ACTA2 (actin alpha 2, smooth muscle)
- AKAP12 (A-kinase anchoring protein 12)

GO term: positive regulation of fibroblast migration
Any process that increases the rate, frequency or extent of fibroblast cell migration. Fibroblast cell migration is accomplished by extension and retraction of a pseudopodium.
Identifier: GO:0010763
Synonyms: positive regulation of fibroblast cell migration
Parent terms: is a regulation of fibroblast migration; is a positive regulation of cell migration
Regulates: positively regulates fibroblast migration
Child terms with annotated genes: positive regulation of hepatic stellate cell migration (2)
